regulation of extracellular matrix organization (GO:1903053)
Mus musculus, miEAA, GO Annotations indirect mature

microRNAs (58):
mmu-miR-105, mmu-miR-1192, mmu-miR-1195, mmu-miR-124-3p, mmu-miR-129-1-3p, mmu-miR-129-2-3p, mmu-miR-141-3p, mmu-miR-145a-5p, mmu-miR-148a-3p, mmu-miR-148b-3p, mmu-miR-150-5p, mmu-miR-152-3p, mmu-miR-181a-5p, mmu-miR-1894-5p, mmu-miR-1960, mmu-miR-199a-5p, mmu-miR-19b-3p, mmu-miR-200a-3p, mmu-miR-2136, mmu-miR-23a-3p, mmu-miR-23b-3p, mmu-miR-24-3p, mmu-miR-291a-3p, mmu-miR-294-3p, mmu-miR-295-3p,
mmu-miR-301b-3p, mmu-miR-302a-3p, mmu-miR-302b-3p, mmu-miR-302d-3p, mmu-miR-3064-5p, mmu-miR-3076-3p, mmu-miR-3085-3p, mmu-miR-3089-5p, mmu-miR-30e-5p, mmu-miR-31-5p, mmu-miR-3110-5p, mmu-miR-324-3p, mmu-miR-324-5p, mmu-miR-329-3p, mmu-miR-335-3p, mmu-miR-340-5p, mmu-miR-3470b, mmu-miR-362-3p, mmu-miR-376c-3p, mmu-miR-377-3p, mmu-miR-466d-5p, mmu-miR-466i-5p, mmu-miR-466k, mmu-miR-466l-5p, mmu-miR-495-3p,
mmu-miR-5125, mmu-miR-5127, mmu-miR-5135, mmu-miR-541-5p, mmu-miR-669b-5p, mmu-miR-669f-3p, mmu-miR-677-5p, mmu-miR-804
